Klf16 (Kruppel-like transcription factor 16)
Mus musculus, DoRothEA, low-confidence levels D and E

Confidence scale: A (highest, curated) to E (lowest, predicted from motifs or co-expression)

Confidence E, negative mode of regulation (1):
- Cdkn1a (cyclin dependent kinase inhibitor 1A)

Confidence E, positive mode of regulation (777):
Tbrg4, Relb, Ipo4, Mrps12, Trappc14, Cyp27b1, Orai1, Niban2, Stk35, Lrrc32, Txlna, Rin1, Nop10, Chrnb1, Ppp4c, Per1, Nelfe, Tmsb10, Zbtb49, Raly, Asxl2, Dph2, Casc3, Epop, Trim28,
Cd164l2, Pfdn2, Phkb, Alyreffm1, Cdc42ep5, Nfkbie, Rangap1, S100a16, Yrdc, Ttyh3, Fbxo32, Copg2, Smox, Uaca, Ppan, Deptor, Dcaf6, Dnajc5, Tmx4, Rnf2, Rnaset2a, Gtf2a1l, Tssc4, Cenpb, Tnk2,
Ptov1, Nexn, Dnajc1, Foxc2, Atg2a, Tubb2b, Hnrnpf, Ergic3, Fam89a, Nectin1, Lypla1, Pip4p1, Gnb2, Ces2e, Efnb1, Bahd1, Dbt, Matcap1, Ier5l, Eif3b, Kif15, P2ry2, Fkbp11, Rwdd2a, Tgfb1,
Eif4a3l2, Ciao2b, Antxr2, Cep63, Dda1, Traf4, Bzw2, Mrpl14, Cfl1, Cbln1, Xlr5c, Midn, Adap1, Pold1, Surf2, Rrp12, Slc20a1, Ppm1n, Lipt2, Snrpf, Irak1, Lonrf1, Fjx1, Hira, Vac14,
Azin1, R3hdm4, Fam110a, Tapbp, Arpc5l, Pim3, Trp53bp1, Dnajb1, Gdf6, Fndc4, Atp6v0d1, Cdca3, Klhdc2, Tlnrd1, Phf23, Atad3a, Tubb4b, Rab15, Slc16a3, Dctpp1, Esrra, Bsg, Bicdl1, Ptpa, Crispld2,
Plagl2, Nr1h2, Acot9, Cct2, Clpp, Psd4, Rin3, Asf1a, Ppp6r1, B4galnt3, Lmnb2, Stag3, Letm1, Batf3, Spata2l, Fam167a, Pusl1, Bak1, Tmem121, Cdc34, Toe1, Cndp2, Eepd1, Epn1, Alyref2,
Rab8a, Mmut, Zfp598, Pprc1, Jtb, Isg20l2, Sox15, Por, Hcn2, Abracl, Rab17, Fhad1, Limd2, Gpc2, Gja3, Fzr1, Mark2, Rasip1, Mafk, Tmem132a, Slc35a2, Bet1l, Zfand2b, Bbln, Cks1b,
Ydjc, Hspbp1, Klhl25, Ndufaf8, Relt, Timp1, Ldoc1, Atosa, Atg4b, Apip, Dkc1, Glis2, Adamts10, Rhog, Grk2, Adgre1, Coro7, Atosb, Dot1l, Hsd17b10, Map3k10, Gsk3a, Pcnx3, Tdrp, Sppl2b,
Serpinh1, Nab2, Irf1, Rnf44, Tnfrsf1a, Prxl2b, Phf13, Rbm11, Cln5, Stub1, Klhl5, H2bc14, Otud6a, Zfp335, Ier5, Stk40, Prr7, Elp2, Impdh1, Lrfn3, Pi4k2a, Aldoc, Hdgf, Ctdsp2, Asb6,
Map2k3, Hic2, Nfkbib, Nxn, Nip7, Bop1, Zfp784, Dalrd3, Eif3j2, Mbd2, Ppfia1, Kansl1l, Rrp9, 2610028H24Rik, Yif1b, Ccdc136, Rara, Denr, Rce1, Nipsnap2, Thoc6, Stk10, Ascc2, Rnf126, Nans,
Scamp4, Efhd2, Vmac, Tagln2, Rab40c, Mettl1, Jarid2, Plpp2, Cpeb4, Orai2, Slc39a3, Dedd2, Rnh1, Tle3, Pld6, Chl1, Tnip2, Med16, Zfp672, Hnrnpab, Chmp1a, Gys1, Pgap6, Slc25a44, Afg3l2,
A930018P22Rik, E2f4, Tex30, Fosl1, Rbck1, Kbtbd2, Flad1, Slc52a2, Mrm2, Fam107b, Rnf19b, S100a11, Ppard, Cul3, Strn4, Kcnip2, Pgam5, Pcnt, Spryd7, Gigyf2, Aen, Atp6v0b, Rbm34, 1110059G10Rik, Pkp3,
Chd4, Gna15, Slc19a3, Mtmr12, Tmem158, Hexim1, Tnfaip1, Zfand5, Rrp1, Ccdc86, Bnip2, H2ax, Rell2, Zfp787, Csnk1g2, Ppp1ca, Magi3, Bcl3, Csnk1d, Ube2j2, Smarca4, Gadd45gip1, Pisd, Tmem217, Ces2c,
Slc25a39, Dusp14, Pou2f3, Homer3, Mkln1, Rtn4r, Mfsd12, Ppp1r14b, Mindy1, Lmntd2, Arhgdia, Gpc5, Syngr2, Lif, Otop1, Nectin2, B3gat3, Mtx3, Cnnm2, Ranbp10, Cdhr1, Guk1, Nlrp14, Slc25a10, Zfp9,
Cyba, Osbpl1a, Rap1gap, Cdkn2d, Ctf1, Dbn1, Snapc2, Map3k11, Myd88, Kbtbd3, Efna3, Ces2f, Cdc34b, B3gnt5, Zfp408, Ly6e, Traf7, Plaur, Tymp, Ca5b, Cdr2l, Zfp687, Tomm34, Erf, Tlr5,
Shb, Trabd, Ndufaf3, Ube2s, Bcr, Kdm6b, Prdm1, Pcgf5, Top1mt, Sc5d, Bbs9, Cant1, Tedc1, Eif4a3, Ubtd1, Abcf1, Zfpm1, Gpr153, Tusc2, Rrbp1, Zswim4, Klc3, Unkl, Slc39a1, Pafah1b3,
Lypla2, Gar1, Epha2, Slc4a2, Dhrs13, Eeig1, Fam222a, Uck2, Ddx54, Slc5a3, Nploc4, Creb3l1, Nkx2-3, Prrc2a, Colgalt1, Tor4a, Zc3h6, Trim11, Nxt1, Grk6, Lmnb1, Gnb1l, Zbtb7b, Adm2, Mboat7,
Rita1, Slc2a4, Miga2, Nsun6, Usp20, Adat3, Nutf2-ps1, Sipa1, Kcnk10, Prkar1b, Mgat4b, Swi5, Adam8, Cluh, Slc35c1, Ssbp4, Rnf24, Sesn1, Cdk16, Plxna1, Bloc1s4, Aldh6a1, Ptbp1, Fbxo31, Mnt,
Ankrd9, Gas2l1, Nr2f6, Eif3j1, Zhx3, Clic4, Hsd17b8, Ykt6, Rps6ka1, Capn15, Parp3, Ptpn12, Ptprn2, Hmga1, Csk, Ttc16, Tsnaxip1, Cep170b, Sertad1, Tecr, Twsg1, Mlf2, Mutyh, Mrps6, Rev1,
Mien1, Pgm3, Tppp, Mrpl33, Slc7a5, Lancl1, Chchd6, Elk1, Hmga1b, Slc50a1, Madd, Trp53rkb, Htt, Zyx, Atp13a2, Helz2, Hey2, Fbrs, Xlr5b, Zmynd19, Tmub1, Dhx37, Noxa1, Zfp513, Prune1,
Cbarp, Utp3, Ctxn1, Mcrs1, Elf4, Ticam1, Wasf3, Dgkz, Asap3, Dohh, Ccdc167, Sh3gl1, Ppp2r2a, Slc16a10, Fam174c, Nrarp, L3mbtl1, Ampd2, Tbc1d2, Pqbp1, Suco, Trip10, Psmd13, Phrf1, Hnrnpm,
Fscn1, Ralgds, Sphk1, Tmem250, Slc39a6, Mib2, Micall1, Pfn1, Gch1, Rab43, B4galt2, Papolg, Fgf22, Tmem11, Oaz1, Zfyve27, Pdf, Mindy3, Idh3a, Sirt3, Pnp, Ippk, Vasp, St6galnac4, Irf6,
Adprs, Sod1, Gfod2, Rps6ka4, Foxk2, Tmc6, Cxcl16, Hs3st3a1, Tesk1, Fgfr3, Otub1, Metrnl, Mrpl12, Ranbp1, Sh3bgrl3, Lrif1, Bckdhb, Hacl2, Nol6, Stx4a, Ap5b1, Ces2g, Ces2b, Tmed1, Actn2,
Sco2, Polr1c, Trp53rka, Kidins220, Sh3bp1, Arhgap26, B4galt3, Tlcd3a, Inpp5a, Sap130, Spata13, Cdc42ep1, BC005624, Plk3, Ufl1, Zbtb7a, Prmt1, Atg101, Ncln, Mta2, Plin5, Odad1, Nacc1, Morf4l2, Adrm1,
Prelid1, Sec61a1, Armc5, Gatad2a, Decr2, Frmd8, 9930012K11Rik, Mrpl17, Bcar1, Zmynd11, Maz, Drap1, Mex3d, Bace2, Ntmt1, Wiz, Evi5l, Mief2, Mrpl52, Arf3, Dcbld2, Alad, Phlda2, Rcc2, Ces2a,
Apex2, Gtpbp6, Limk1, Slc25a22, Clp1, Sbno2, Actg1, Cilp2, Rab35, Ppp1r26, Spindoc, Slc12a7, Alyref, Xlr5a, Tcf3, Ncs1, Ptprs, Carhsp1, Kmt5c, Lrrc73, Sema7a, Selenos, Ppp1r9b, BC003965, Lmcd1,
Ctu1, Smim10l2a, Lin52, Tubb3, Stxbp2, Trib3, Ddx39a, Tmem120a, Rab11fip4, Ttc4, Ddit4, Ier3, Acot10, Ctu2, Bax, Efs, Dact3, Ankrd12, Dhx35, Zbed4, Wasl, Ell, Axin1, Kcnc3, Tradd,
Ppp1r18, Wdr90, Flot1, Map1s, U2af2, Pus1, Pik3r1, Zdhhc18, Megf6, Cars2, Nrsn2, Prr19, Lsm7, Rgs19, Camkk1, Gprin1, Tmem102, Snai1, Atxn7l3, Znrf4, Kcnk13, Fbxl19, Tmed9, Lratd2, Gmip,
Ccdc85b, Amacr, Cd2bp2, Mydgf, B3galt6, Runx1, Rnaset2b, Lifr, Sh3yl1, Dennd6a, Abhd4, Pnp2, Lmna, Ero1b, Ric8a, Arpc4, Pitpnm1, Rassf7, Traf3, Ggn, Ube2m, C1d, Rmc1, Tprn, Siral2,
Ptrh2, Sigirr, Eif4a3l1, Diablo, Ubl3, Abhd17a, Sdf2l1, Hdac3, Nudt1, Arpc1b, Sh2b2, Ndufa11, Efna4, Irs4, Anapc13, Asah1, Nutf2, Mapkapk2, Osbpl9, Ruvbl2, Mccc2, Tnfrsf12a, Usp5, Cybc1, Eif5a,
Mlec, Rab11fip3, Tsen54, Rap2b, Rhbdf2, Clic1, Ltbr, Npm3, Fbxw8, Pwwp2b, Miip, Tspan17, Zmynd15, Nop56, Fcho1, Irf7, Chpf2, Pnrc1, Shisa5, Sf3b5, Tcfl5, Ccm2, Rubcnl, Vgll4, Lyar,
Itfg1, Lzts3
